Zic3 (zinc finger protein of the cerebellum 3) (part 2 of 2)
Mus musculus, TFLink, small- and large-scale evidence

Targets, continued:
Erp29, Mfsd11, Vps45, Fas, Ggct, Zbtb42, Gm9945, Spast, Spring1, Gpx8, Meis1, Rbm24, Arhgap29, Chmp3, Rangrf, Ppp1r2, Pdxk, Washc1, Pitpnm2, Actr3b, Fam20c, Scarb2, Uvssa, Slc22a4, Paics,
Tmem168, Eef2k, Gsdme, Slc38a2, Stub1, Rnf19b, Med13, Sertad1, Hdac1, Tdp2, Prdx5, Mrpl22, Exd1, Nfe2l1, Akap8, Sfxn3, Zfp61, Dync1h1, H1f3, Rnf220, Slc7a5, Abhd8, Calm3, Reps1, Cgas,
Gnaq, Fndc1, Elovl5, Prkdc, Xkr5, Triap1, Ercc1, Pfkp, Egln1, Zdhhc24, Rps7, Sgo1, Ppard, Traf6, Upf3a, Tmem62, Ggnbp1, Gm28778, Cmc2, Erp44, Ptk7, Sclt1, Sgms1, Ube3b, Csrp2,
Tshz3, Psmd14, Ing4, Nfix, Pfn2, Lrp1, Ascl5, Cox5a, Angel2, Egfl7, Smim13, Plxna1, Tdrd3, Chst10, Sspo, Dpysl3, Trmt13, Tbpl1, Jak1, Inppl1, Ptprr, Psmc5, Nyap1, Faap100, Pms1,
Ssc4d, 4931422A03Rik, Tagln3, Stx12, Exoc6b, Atp6v1c1, Zfp568, Rpl22, Pstpip2, Cope, Kif20b, Rbm38, Dhcr7, Prnp, Ube2g2, Unc80, Casq2, Asxl3, Bcl2l11, Pafah1b2, Ppp5c, Rnpep, Cbl, Faim, Kpna4,
Pdgfd, Clk2, Acot13, Adgrv1, BC034090, Tmem209, Mapkapk3, Comt, Aatf, Vdac2, Exosc4, Grk6, Apc, Gria2, Ptch1, Lgals1, Ppid, Nkiras2, Gtpbp1, Ddit3, Lyrm4, Agpat3, Rpl34, Dock9, Snapc2,
Map3k10, Krt80, Golm2, Gper1, Usp21, Rcbtb1, Jhy, Timm23, C1qbp, Enthd1, Klhdc4, Mxra8, Fxn, Mlx, Sybu, Fam149b, Foxj2, St6galnac2, Rgp1, Gtf3c3, Taco1, Mtbp, Fam110b, Ednrb, Ubxn2b,
Washc2, Gramd4, Tmem231, Fgfr2, Gsk3a, Tecpr2, Abcd1, Cdc42se1, Grcc10, Erbin, Tgfb1, Dnajc14, Ust, Lrrc49, Lgi2, Frmd4b, Trmt9b, Arid5b, Nsmce4a, Zfp511, Eps15l1, Vangl2, Pmaip1, 2410002F23Rik, Fancc,
Ptk2b, Arhgap6, Adpgk, Napg, Khnyn, Hacd3, Farsb, Capn10, Igsf3, Tap2, Snrk, Sec61a1, Nqo2, Rbm43, Pbrm1, Bard1, Morf4l2, Rnf168, Pbld2, Lemd3, Zfp60, Rhoa, Nars2, Tcea2, Kcnq3,
Hs6st2, Xrcc3, Adra1a, Cfh, Ccdc38, Eipr1, Ehbp1, Hoxd10, Uggt2, Actg1, Dmwd, Gnai3, Eya3, Ppp4r3a, Atp6v1d, Mtrex, Mrrf, Hmgxb4, Hesx1, Chd5, Tnrc6a, Mrpl39, Itgb1, Exosc7, H1f10,
Tmem167, Rhoj, Cep126, Rnpc3, Atp2c2, Spaca6, Cmklr1, Ca2, Pwwp2b, Zbtb8os, Traf5, Spice1, Mphosph10, Epha6, Osbpl5, Ap5s1, Dap, Tnfsf13, Rnf19a, Katnip, Nfkbib, Cul2, A930003A15Rik, Snrpd2, Prrc2c,
Crocc, Thap4, Rps12, Ppp2r1b, Prmt6, Trappc14, Phka1, Atxn2, Mapk8ip2, Arl6ip6, Adap1, Ccna1, Acbd4, Txn2, Slc3a2, Tnfaip3, Ppm1l, Atp5po, Sdk1, Dok5, Clk3, Dennd6b, Rnf169, Epb41l4a, Dera,
Unc13a, Shld2, Nhlrc3, Mtdh, Inpp5k, Marchf3, Loxl1, Trpm8, Tef, Phkg2, Polr1h, Csf3, Sun2, Borcs8, Grm3, Myo18a, Arhgef10l, Dvl3, Arid1b, Tbc1d2b, Cdk9, Gadd45a, Zfp513, Prelid2, Otub1,
Midn, Klf9, Cdk16, Psmd8, Igfbp4, Gmpr, Elovl6, Tbkbp1, Pxk, Etfbkmt, Ptcd2, Fxr1, Col26a1, Mreg, Dnajc12, Psip1, Exosc10, Pfn4, Lnx2, Crls1, Cul5, Ttc7, Ube2e2, Tex264, Mrpl18,
Numbl, Ank, Mterf1a, Echdc3, Nol12, Ankrd40, Col5a1, B4galnt4, Thap2, Bend5, Rpl35a, Lonrf1, Pold2, Sucla2, Rfesd, Lrrc27, Ptrhd1, Arf6, Ints12, Ndufb3, Ddx42, Atg13, Npepl1, Arpc3, Chsy3,
Vcam1, Eid2, Crebl2, Nfkbiz, Hmgn2, Areg, Rbak, Pcdh1, Gpc1, Map1lc3b, Dhx40, Rnf26, Thsd4, Mis18bp1, Plod2, Gdf10, Garre1, Pak3, Ice2, Tesk1, L2hgdh, Casp8ap2, Glt1d1, Crtc2, Steap3,
Sdhaf2, Smndc1, Rictor, Etfdh, Tmsb10, Cenps, Camk2b, Adat3, Hmga1, Slc30a2, Jarid2, Ccdc124, Rab5b, E2f6, Cr1l, Hltf, Lias, Srpx, Top2b, Usp36, Cdh13, Rnf24, Mpc1, Trip10, Scap,
Zfp354a, Nudt16, Cacybp, Adam17, Mrm3, Fgd1, Twist1, Slc4a4, Ubap1, Zfp365, Cfap20, Rab27a, H2ac18, Togaram1, Rsrc1, Camta1, Otop2, Slc35d1, Tfap4, Negr1, Ccdc171, Dnal4, Eny2, Mapk10, Pgbd5,
Zfp9, Ifitm2, Sc5d, Dnajc3, Add1, Pcca, Rilpl1, Tns1, Mansc4, Fiz1, Eef1g, Kif16b, Nfkbil1, Trim13, Resf1, Qtrt2, Medag, Rex1bd, Nav2, Dusp10, Nipsnap1, Tmc8, Zfp882, Prdx1, Rin1,
Tanc1, Vps8, Caml, Rrn3, Snx7, Draxin, Rexo2, Necap2, P2rx3, Zfp704, Mab21l2, Pdss1, Mael, Styk1, Fbxw5, Psmg3, Cox6b1, Tor1b, Usp48, Nck2, Klhl17, Dscc1, Ak1, Yy2, Foxj3,
Vps13b, Cmip, Clcn7, Adgra3, Eps8, Sema6d, Med4, Ebag9, Sod3, Atg4d, Krit1, Phc2, Pum2, Cab39, Zbtb14, Ncam1, Slc13a2, Nlgn2, Rb1cc1, Fam81a, Zfpl1, Kcnb1, Selenok, Mcph1, Aff1,
Pax6, Stk38, Ylpm1, Rasl11b, Pcolce, Dync1i1, Herpud2, Dnajc1, Mzt2, Slc37a3, Man2b2, Bacc1, Eya4, Id1, Mmp15, Foxp4, Sync, Rhobtb1, Tram1l1, Mmd, Lrrcc1, Khdc4, Dnajc4, Gatad2a, Golga3,
Harbi1, Shb, Krtap13-1, Mafk, Supt20, Esyt2, Jak2, Gtpbp10, Scyl2, Orai3, Gm9903, Rsbn1l, Ppic, Zfp27, Nox4, Chchd1, Slc23a4, Pxt1, Uba6, D5Ertd579e, Tspan2, Dcp1a, Impdh1, Nfasc, Hoxd9,
Tgm2, Mid1ip1, Cdkl2, Lsm4, Septin4, Lag3, Rpn2, Pros1, Pltp, Prr11, Zfp169, Xrcc6, Hdac5, Abcc10, Txnrd2, B4galt1, Bptf, Klc4, Rsrc2, Rnft1, E2f8, Sufu, Fos, Mta3, Spg7,
Cfap184, Mblac2, Amdhd1, Pik3c2a, Bace2, Rap2a, Sec23b, Apod, Zfp661, Tnfrsf8, Mrpl1, Apold1, Tssk6, Scd1, Haus2, Ost4, Sh2b3, Birc6, Fam219b, Cirsr, Tnpo1, Zfp354c, Erc2, Prdm5, Afdn,
Elfn1, Riok2, Phlda3, Pcbd1, Schip1, Fbxl17, Ndrg4, Rpp38, Inhbb, Peds1, Tmem222, Srpra, Faah, Cnnm2, Tgfbr2, Smc5, Pcnx3, Mcrs1, Polr3g, Rack1, Ddx54, Cdan1, Zfp787, Mpst, Tbc1d17,
Pitpnm1, Lrba, Dhx35, Commd3, Katnb1, Serinc5, Ptprm, Thoc3, Fam216a, Pfas, Ddx55, Rnf141, Gm11175, Pde11a, Kctd11, Mettl28, Mboat1, Helq, Zmynd8, Ahctf1, Wnt7a, Ankrd34a, Mpdz, Nfkb2, Phka2,
Nck1, Prss23, Cd109, Tox4, Smc3, Pml, Zfp277, Mrpl21, Col7a1, Trappc6a, Map7d1, Abtb3, Epc2, Sox11, Got2, Ift80, Mtmr1, Ankrd10, Catsper2, Or52h1, Wdr12, Grid2ip, Arhgap12, Otulinl, Ism2,
Nt5c, Ark2n, Cpt2, Podxl2, Coq10b, Dpy19l4, Esam, Acot8, Sash1, Celsr3, Plin3, Tmem44, Dclk2, Hmx3, B3gnt5, Mkln1, Cdip1, Cers5, Sftpd, Neurl2, Ssrp1, Wdr41, Lrrk2, Esco1, 4930535I16Rik,
Dtx1, Tmie, Rbl2, Tbck, Mrps16, Hoxb5, Vim, Bltp1, Rpl23, Zfp871, Pafah1b3, Chst15, Ado, Gfod1, Hs3st3b1, Xiap, Hsf4, Tfg, Cmya5, Tipin, Cox7a2, Mettl24, Marchf2, Ncapg2, Gm10840,
Cited2, Dlg5, Mcu, Scyl3, Btbd6, Mga, Tmem186, Smad5, Sncaip, Bmal2, Dixdc1, Arhgef16, Pawr, Adgrl2, Septin5, Slc35h1, Rbm6, Fastkd1, Cerkl, Phb2, Samd10, Cpne8, Cux1, Bcl9, Bloc1s5,
Prr12, Serpinb9b, Mlec, Uxs1, P2rx5, Htr1b, Rhbdf1, Socs4, Poldip3, Erap1, Utp23, Nadsyn1, Tet2, Ankrd39, Khsrp, Tmem243, Pmm2, Cpne2, Flvcr1, Serpini1, Trim36, Adamts8, Trub2, Atr, Cytip,
Trib2, Clk1, Ube3a, Tbc1d1, Nedd4l, Slc14a1, Slc7a1, Cutc, Ror2, Ptpdc1, Usp3, Gipc1, Nans, Rxrb, Adprh, Lurap1, Cdkn1b, Commd1, Arhgap11a, Tcp11l2, Shc1, Crkl, Egln2, Arrdc4, Ikbip,
Bola2, Maff, Tmem179b, Sptbn4, Suds3, Met, Msantd3, Prune1, Moxd1, Rps27, Kdm3b, Axin2, Lancl2, Tlcd5, Atxn7l1, Syt14, Tsr1, Fstl3, Dhx30, Tuba1c, Akap10, Fra10ac1, Slc26a5, Ppp1r16a, Idua,
Tra2a, Ppp6r1, Cpa2, Ttll7, Depdc1b, Smarca4, Ptprq, Cstf3, Nup85, Adck2, Auts2, Cnpy4, Ift27, Zer1, Wrn, Zfp607b, Angel1, Rpf1, Tln1, Radil, Slc75a1, Lpar1, Ptf1a, Ppp1r14a, Prex2,
Mitf, Kdm2b, Rad54l2, Phax, Zkscan1, Bfar, Sv2c, Zfp598, Setd5, Wdr5, Pyurf, Fam234b, Gaa, Bmp8a, Abi3, Eif2b1, Axl, Plppr1, Mcmbp, Plcxd1, Pdcd2, Kcnn2, Tbc1d4, Inpp5e, Fbxo45,
Col8a1, Gm42674, Herc3, Mbd5, Tex26, Rfx7, Mnd1, Commd5, Crtc3, Myh14, Elf2, Aim2, Pdhb, F2r, Tmem40, Rfwd3, Psma2, Mrpl41, Adgb, Tram1, Gpat3, Sav1, Camsap2, Irak2, Mbd6,
Mbtps2, Sntb2, Psme3, Tle2, Gapvd1, Ap4b1, Rnft2, Srd5a3, Cdk5, Slc29a3, Gin1, Psmd2, Rcan1, Cept1, Gjb6, Usp30, Degs1, Ap3b1, Wiz, H3c1, Tyw3, Fmnl3, Stoml1, Fxr2, Grb2,
Rmi1, Lrrc40, Gpr17, Ccnjl, Sema4d, Tuba1b, Phf12, Pnpla7, Camta2, Cep120, Tmem163, Atg101, Polr2d, Psph, Atp11b, Znrf1, Lyn, Dennd1b, Pcsk7, Nudcd1, Zfp800, Camk2d, Zmym4, Patl1, Icam5,
Smg6, Cish, Pop5, Def8, Cacng7, Cdc40, Mex3a, Txlng, Coch, Csdc2, Ang, Slc20a1, Ppp2r2b, Nup155, B3gnt7, Smim14, Yrdc, Ephb3, Mcm3ap, Lmod3, Vipas39, Fyttd1, Cep57, G2e3, Rnf6,
Carmil1, CN725425, Ptp4a2, Acacb, Stx17, Grb10, Zscan20, Col11a1, Apeh, Btbd7, Mkrn2, Hnrnpu, Limk1, Lrfn2, Nr2c2, Pakap, Rptor, Aff4, Ccdc33, Impact, Sdc4, Phyhipl, Ntsr2, Rnf13, Mindy1,
Rtn4, Mrpl52, Tnrc18, Zfp7, Coq6, Fat4, Poli, Zbp1, Noa1, Bcat2, Appl2, Qsox1, Rps6, Khk, Sigmar1, Insc, Rras, Evc2, Mllt10, Csnk1g1, Stxbp5l, Ltbp1, Prpf4b, Itga5, A830005F24Rik,
Pbx4, Man1b1, Dhx34, Rnf227, Hmmr, Kcp, Xrcc4, Tnnt1, Vps72, Disp3, Mkrn3, Slc30a3, Rev3l, Cep68, Arhgef1, Cant1, Phldb1, Inpp1, Mmp16, Hsp90aa1, Stk33, Zfp819, S100pbp, Vegfa, Fgd2,
Pcbp2, Ap1g2, Arhgap21, Lemd1, Rufy3, Zbtb38, Ankrd44, AU040320, Tmem205, Phlpp1, Paxip1, Rfx3, Nbeal1, Rubcn, Parp6, Arhgef26, Mpzl2, Nkx2-1, Kbtbd2, Smarce1, Ctnnal1, Gdap1, Cdkn2d, Wsb2, Ebf4,
Ctnnd1, Sec16a, Mtcp1, Ccnyl1, Nudt13, Ezh2, Prkcd, Slit3, Dnai3, Hs2st1, Eef1akmt4, Taf6, Eif1a, Nedd9, Ilk, Letmd1, Slc11a2, Ss18l2, Rabggta, Lbh, Dctn4, Pacsin1, Rreb1, Fndc11, Mt2,
Cip2a, Zfp36, Swt1, Nuak1, Pex11b, Gls, Nudt6, E230025N22Rik, Slc4a2, Gdpd5, Zfp451, Bcl10, Rap1b, Pou2f1, Pccb, Ifi44l, Uaca, Mlst8, Slc9a1, Syt2, Ppil1, Arhgef40, Gria3, Tmsb4x, Tbl1xr1,
Gucy1a2, Sec31a, Trim41, Hspg2, Ethe1, Dglucy, Plekhh1, Dennd2c, Wdhd1, Thrap3, Podxl, Efna5, Kpnb1, Tfb2m, Senp1, Mogat1, Rpl29, Lmna, Arpc5, Spred2, Rin2, Eapp, Pfn1, Slc25a22, Manba,
Il12a, Ppfia1, Ttc9b, Plpp1, Pdlim1, Chpf2, Glra1, Socs2, Ankhd1, Lamtor1, Gcc2, Gabbr1, Lmtk2, Shroom1, Cdc42ep1, Cacng2, Tada2b, Wdr4, Capn2, Rufy2, Gatad2b, Fbn2, Sgsm2, Trp53bp1, Ralgps2,
Dcaf6, Ankle2, Dok1, Erlin2, Mitd1, Edn1, Mrpl13, Mtrr, Mlxip, Mfge8, Ndufs5, Tgfbr1, Rimkla, Spg11, Tm7sf3, Lypd1, Scaf8, Per2, Ccdc122, Tssc4, Gm21992, Marchf8, Fblim1, Pom121, Zfp696,
Nin, Pafah2, Kirrel1, Rbm34, Arid3c, Patj, Tmbim4, Uba2, Ppib, L3mbtl1, Zfp219, Pdxdc1, Hc, Map2k5, Mix23, Tcta, Usp9x, Drc3, Inca1, Ablim2, Atp13a3, Rims2, Txnip, Glis3, Zscan21,
Hook2, Dync1li2, Traf4, Ass1, Sdf4, Slf2, Epha3, Dcaf1, Carm1, Hnrnph3, Pgghg, Ccn2, Stx11, Zp3, Fyco1, Plcl1, Atp6v0a1, Nlrx1, Slc25a44, Sec24c, Selenot, Tyro3, P4htm, Ampd2, Atp6v0b,
Wdr77, Ptprd, Ccl25, Plec, Thy1, Btg1, Mtnr1a, Mospd3, Rab33b, Adgrg1, Scaf1, Mcub, Zmiz1, Mixl1, Slc24a4, Edn2, Cluh, Asl, Galnt4, Slc38a1, 1110004F10Rik, Gdi1, Atxn7l3, Ap1s1, Pex7,
Bmper, Ap5b1, Trmt10a, Tbc1d2, Prdm6, Scrib, Map1a, Igsf8, Arhgap26, Cdk6, Adgre5, Zfp637, Has3, Rpl24, Slc18a3, Igdcc4, Tmem198b, Tcaf1, Katnbl1, Jag1, Nacc2, Hapln1, Hmgn1, Sp1, Ttpa,
Csf1, Daxx, C2cd5, Glis2, Bmp2k, Mad1l1, Cic, Gng5, Csnk1g3, Retsat, Rangap1, Cwc15, Inip, Nudt7, Asb13, Tax1bp3, Ccser2, Rufy4, Bud13, Xpa, Six2, Pthlh, Glul, Krtap10-29, Stox2,
Mroh1, Satb2, Bicd2, Sec31b, Fryl, Zc3h11a, Rgs6, Eif4a3, Ppm1b, Ajuba, Ube3c, Mars2, Rapgef6, Il1rap, Mdk, Rnf114, Usp35, Kmt5c, Tmem106c, Rbpj, Rif1, Dipk1c, Hmox2, Emc1, Mapk14,
Samd8, Ulk3, Alyref, Mtx1, Hspb1, Cers2, Rpl9, Lsm14b, Slc6a7, Shc4, Cdh7, Apc2, Dcun1d3, Peak1, Arhgap44, Rbm14, Recql4, Hipk4, Tmem185b, Podn, Camk2g, Hspa2, Stam, Erc1, Bhlhe40,
Bcl11a, Gjc1, Fgd5, Myo1h, Psmg2, Zfp235, Jmjd1c, Hmces, Cfap20dc, Nudt19, Fars2, Rbbp6, Cfap52, St3gal2, Zfr, Pisd, Cfap45, Gbf1, Tyms, Ddhd1, Oas1g, Ptpn9, Atpaf1, Rbm39, Atp11c,
Gtf2ird2, Zfp12, Snw1, Fam53b, Rpl21, B4galt6, Mterf4, Ikzf2, Ccdc91, Aasdhppt, Uspl1, Extl3, Chn1, C1ql1, S1pr2, Ube2m, Abl1, Tbx3, Hacl2, Rnf157, Acbd3, Sack1d, Nif3l1, Tulp1, Nkx2-2,
Afap1l2, Hsp90b1, Wapl, Frs3, Jrk, Gpn3, Rabggtb, Maml2, Nek6, Pbxip1, Pheta1, Eef1akmt2, Acadsb, Tspan4, Arhgap22, Nt5dc3, Lnpk, Cnih3, Hand1, Atad3a, Pnpla2, Elmo2, Ddost, Cd164, Zcchc4,
Tnik, Dnlz, Mtarc2, Trp53inp1, Zscan26, Golph3, Hmgcr, Ints10, Fam20b, Pxn, Il6ra, Rnf2, Kcnt2, Ankrd35, Plag1, Klc2, Ccdc15, Abhd15, Dnmt3l, Bbs10, Eepd1, Smarcd2, Mrpl14, Zfp940, Src,
Prkag2, Map6, H1f2, Rassf10, Gramd1a, Cyyr1, Odad1, Ccn1, Mmaa, Gfm1, Picalm, Grik3, Ell2, Tomm40, Ggps1, Timm8b, Sh2b1, Ccdc62, Nfe2l2, Slc39a2, Axin1, Hspb2, Zfp521, Slc22a15, Slc25a21,
Ehhadh, Zfand3, E2f2, Pcdh9, Porcn, Atp6v1e1, Hnrnpk, Slc30a1, Sphk1, Polr1has, Caps2, Rfx2, Tesmin, Ears2, Kif13a, Mapk6, Xpo4, Cdc42bpa, Glrb, Ubald1, Cbx8, Pim3, Senp6, Ccdc126, Trim39,
Smagp, Zfp518a, Secisbp2l, Armc8, Ralgapa2, Dcaf15, BC049762, Kif3b, Zfp318, Racgap1, Layn, Ano1, Myo3b, Hspa5, Arl6ip1, Dcun1d4, Ppp1r15b, Cnn3, Fzd10, Izumo2, Itga1, Cyb5r1, Ramp2, Cd55, Wipf2,
Tex2, Dnajc5, Ankle1, Oxa1l, Obi1, 2210016L21Rik, Comtd1, Gins4, Rps18, Atp10d, Nuf2, Pde5a, 3110001I22Rik, Platr25, Slc27a4, Urgcp, Neurl4, Mapt, Lrrc8a, Elmod2, Brd2, Ppp2r3a, Abca17, Ciz1, Zfp707,
Cntn4, Sphk2, Rapgef2, Lrrc8d, Dctn5, Zbtb18, Parp4, Obsl1, Mycbp2, Tpi1, Denr, Eva1c, Ttll4, Cebpzos, Cyb561d1, Notum, Slc39a9, Lats1, Armh3, Ska2, LTO1, Ccdc117, Mapkbp1, Zfp688, Nelfe,
Unkl, Six1, Mtf1, Cracr2a, Kif2a, Ank3, Med14, Mrpl30, C030005K15Rik, Zfp213, Ccnt1, Smim19, Zfp46, Hps5, Dync1li1, Rfxank, Actr6, Dpcd, Ythdf2, Csnk2b, Grm8, Pank2, Npcd, Zgrf1, N4bp2,
Spata2, Pax5, Tfpi, Dnm2, Zfp319, Rab27b, Amz2, Cep152, Zfp623, Slc2a9, Mtf2, Dbndd2, Apbb2, Pabpc1, Prrc1, Srsf2, Srsf11, Nudcd2, Hoxc8, Smim29, Ablim1, Ccdc6, Zfp346, Prelid3a, Cdc42,
Il6, Gtf3c1, Synj2, Rin3, Sec11a, Trmt1l, Syne3, Mfsd8, Mpp3, Ankib1, Kptn, Polr3a, Tbc1d14, Chn2, Clk4, Cryzl1, H1f4, Nsa2, Rlbp1, Nup54, Fermt2, A730049H05Rik, Rdh14, Map4k5, Upp1,
2810408A11Rik, Dclre1b, Fam76b, Sdc1, Sik1, Col16a1, Tent5a, Bri3, Coro2a, Slc6a16, Ppp2r5b, Cdk7, Spry1, Sulf2, Leng8, Atg4c, Cbln3, R3hcc1l, Svil, Mycn, Ppp2r1a, Pcbp1, Eif4a2, Prr14, Mpped2,
Cdin1, Zfp36l2, Cpsf6, Dtnb, Rhbdd3, Hrh1, Gid8, Tenm2, Ubl3, Fbxo4, Pdgfra, Dok7, Vdac3, Kbtbd4, Herpud1, Zfp961, Anapc15, Mroh8, Tcte2, Chid1, Mus81, Rad9b, Ap2b1, Lrrc61, P4ha2,
Fdxacb1, Plpp5, Glipr2, Lins1, Wdr11, Spry4, Nectin1, Rela, Cartpt, Plxna2, Rgl2, Mdp1, Phf8, Irx4, Cdc34, Mmgt2, Stxbp6, Ino80b, Prpf18, Daglb, Nfia, Rad54b, Dhrs7, Zc3h6, Lrp12,
Ndnf, Phf13, Ulk1, Eeig1, Mycbp, Cttn, Gpc2, Fam117a, Htra2, Zfp703, Cda, Itpr2, Phykpl, Vtcn1, Gab2, Rasgrp3, Ankrd6, Huwe1, Zfp747, Sf3b2, Tbx1, Mafb, Znfx1, Galnt18, Slc9a9,
Ndor1, Arap1, Afap1, Fuz, Sec24a, Cbll1, Zfand5, Ascl4, Sumf2, Pdik1l, Rsad1, Pik3ip1, Mkx, Fhod1, Ddx19a, Prrg4, Larp1b, Slc25a30, Cyp2u1, Arid3a, Cnot10, Prdm4, Sh3gl3, Xpnpep3, Cul7,
Tarbp2, Asxl1, Ccdc150, Strip1, Tex22, Bcl7c, Kansl3, Srr, Stra6, Pum1, Hspb8, Gtf2a1, Tcea3, Ubb, Zw10, Pura, Palb2, Sec16b, Ccdc9, Zic4, Prdm10, Tcirg1, Ighmbp2, Triqk, Eif2s2,
Itprip, Klf7, Myo1c, Creb3l4, Ccdc71, Hint2, Itgb3bp, 3110082J24Rik, Timm21, Mknk1, Atad2b, Zfp592, Cemip, Perp, Ermp1, Ap1m1, Cdk5rap1, Spcs2, Dnajb14, Nufip2, B4galt2, Tmpo, Psmb9, Napsa, Epb41l3,
Plxdc2, Stk32b, Ctsa, Lypd3, Tnpo2, Max, Chst14, Sft2d1, Dock7, Zbtb12, Xaf1, Clec2d, Pomp, Kmt2a, Asap3, Fam76a, Sf3b1, Mrps17, Snx29, Ifngr1, Fam3c, Adrb2, C8g, Far1, Rnf20,
Snupn, Cacna1c, Nae1, Zfp143, Dlc1, Rrbp1, Npy1r, Tm2d3, Nsmaf, Rasa2, Eif1b, Mef2a, Brd9, Dag1, Kti12, Mutyh, Wdr36, Pgm2l1, Abtb1, Casp3, Cpsf4l, Arpc1a, Ccdc34, Lrr1, Ppan,
Krabd3, Per3, Camkk1, Zfp748, Cdc42bpb, D16Ertd472e, Oxsm, Adnp2, Echdc1, Nr4a1, Pik3ca, Brd10, Usp5, Tfdp1, Tubgcp6, Mlip, Mpv17l, Grik2, Slc25a4, Zfp37, Mief1, Hspa12b, Nova1, Xrra1, Gda,
Ctdspl, Foxk1, Itpr3, Lgr6, Irf2bp1, Gtf2a2, Gpr63, Arid4b, Gm3625, Uros, Tvp23b, Slc12a5, Shox2, Cenpn, Snx5, Qtgal, Vma12, Col12a1, Nudt5, Helz, Gm20715, Tert, Slc27a2, Cep41, Vrk2,
Snapin, Pdzd7, Mob3c, Ngrn, Zfp82, Acad11, Ran, Smap1, Icmt, Umad1, Smim7, Stx18, Tex15, Bnc2, Jmjd8, Gen1, Tom1l2, Cdk4, Serinc3, Hnrnpa0, Lin54, Spout1, Pgap6, Ncoa2, Zfp384,
Eef1a1, Fam53a, Acss2, Hdlbp, Lsm2, Mfng, Neurog1, Gm20390, Ubtd2, Rpap2, Ppm1g, Cyrib, Ldlrad4, Zfp866, Ywhag, Sema4b, Nxpe2, Dnaaf5, Sgpl1, Tamm41, Brinp1, Calml4, Usp16, Usp1, Zfp558,
Man2c1, Dpagt1, Noc3l, Gm42957, Dhps, Rad23b, Cacna1g, Qpctl, Letm2, Lrrfip1, Noc4l, Dipk2a, Tbc1d19, Glmn, Hipk3, Mrps10, Tm4sf5, Adrb1, Prss38, Cdc123, Adamts1, Mbp, Bphl, Kcnj4, Mmadhc,
Lipa, Nudc, Sos2, Scara3, Dguok, Irak3, Dusp22, Rrp15, Ehmt1, Rigi, Bdnf, Vdr, Tmem275, Trabd, Btf3, Cbarp, Sike1, Arl3, Tgfbrap1, Atp9b, Got1, Actn4, Med12l, Smad7, Rtkn,
Plekhg5, Fam241b, Spag16, Fgf2, Zfp597, Mtch1, Mlf2, P2ry2, Hps3, S100a3, Smpd5, Zfp617, Sik3, Serpina3f, Or6c219, Slc38a3, Prmt9, Adss2, Etl4, Snrpd1, Ppp1r8, Nos1, Cyb5b, Isl1, Slc9a2,
Ccm2, Mtrf1l, Cyb5r4, Gxylt2, Alms1, Neil2, Pan2, Adgrg6, Dynlt2b, Evl, Tmem11, Chd6, Nrm, Pop7, Kpna3, Kat6b, Rab8a, Dvl1, Hoxa7, Cdkl1, Proser1, Igf1r, Slc5a6, Rgs19, Lgals8,
Ufsp1, Mbd4, Aqp3, Ccdc12, Gtf2e1, Efnb1, Mmachc, Tnrc6c, Lamc1, Cox20, Adgra2, Rexo1, Vcpip1, Slc25a53, Rasgef1a, Sh3bgrl2, Ppa2, Bag6, Stk40, Aasdh, Orc4, Tex29, Gm16253, 6820408C15Rik, Cab39l,
Traf3ip2, Dph6, Vps29, Klf13, Ago3, Wars1, Armc5, Ripk3, Cdh10, Blcap, Gcnt2, Klf15, Adamts6, Slc66a3, Med26, Rnf217, Nob1, Gm28043, Nid2, Tmem88, Lrrc41, Il33, 1700056E22Rik, Pgls, Gm9776,
Gpr3, Eef1e1, Mrtfa, Zmynd19, Tmem170b, Hmox1, Hpgd, Atic, Ogfr, Pigl, Nme1, Maip1, Ing2, Ptov1, Acvr1c, Kcnh2, Synj2bp, Ywhae, Slc35a1, Dbn1, Mcm7, Taok3, Ubash3b, Mapk8, Septin8,
Ppp4r1, Gak, Ap5m1, Golga4, Shank3, Sh3bp2, Knop1, Poc1b, Plpbp, Mbd2, Zfp638, Sox8, Ift54, Tmeff2, Tmtc4, Rassf3, Leprotl1, Hoxa2, Ablim3, Cnot11, Arl16, D2hgdh, Atp2b1, Kif1c, Ugt1a6a,
Myof, Adm2, Acbd5, Spta1, Smim1, Rpe, Sfr1, Adrm1, Mapkap1, Afmid, Med13l, Rragd, Fbxo34, Rpp14, Klhl28, Cd2ap, Stxbp4, Gas7, Nbea, Lypd6, Nes, Khdrbs1, Trip13, Cbfa2t2, Enox1,
Txndc12, Slc12a8, Tom1l1, Parl, Lmo4, Tmem185a, Sf3a1, Insig1, Trak2, Kiss1r, Rcor3, Traf2, Fth1, Pld2, Mesd, Mast4, Cdc73, Tubb6, Bsdc1, Slc5a9, Yme1l1, Dennd1a, Socs3, Cdk2, Gde1,
Drg1, Grpel2, Zfp941, Frmd4a, Exoc7, Ciao2b, Gpr137, Tmem67, Tsn, Bahcc1, Eif5a, Slc9a8, Tbc1d10b, Adra1b, Cfap97, Tbc1d24, Kctd21, Trappc13, Nr2f1, Igf2, Plekhj1, Saal1, Tlcd2, Sap30, Mdga1,
Rbm18, Cdc45, Tnfaip2, Gtpbp3, Yif1a, Megf9, Tmed7, Neu3, Ano10, Rps10, Gtf2h4, Reep2, Cs, Kcna4, Cep63, Tle6, Pmpcb, St7, Mast1, Rcsd1, Vwa8, Zfp827, Rbm45, Ndufab1, Rbfox2,
Adamts3, Rsph3a, Smim5, Spata7, Wac, Hk1, Nr3c2, Arfip1, Gm27021, Ndufs3, Olfml3, Kntc1, Ttc12, Esrra, Cipc, Cilp2, Pex12, Mecom, Ccdc69, 1810049J17Rik, Pelp1, Tmem106b, Pygo2, Robo1, Cdk5r2,
Olfm1, Zbtb7b, Limd2, Prkab1, Aip, Tsc2, Foxl1, Igf2bp2, Hinfp, Lpar2, Stk24, Kdm5b, H2az1, Lrrc58, Slc22a21, Shisa9, Desi1, Dhx8, Arhgef6, Itm2b, Prickle2, Rnps1, Pkp4, Nup58, Ddx50,
Zscan12, Cenpo, Zfp609, Tmbim1, Nop14, Ddx1, Dnajc21, Chsy1, Arl15, Dcaf12, Inha, Hspa9, Castor2, Mettl25, Col20a1, Ppp2ca, Cnnm4, Nup153, Lingo2, Nat9, Prpf19, Ap5z1, Megf8, Casc3, Rab26,
Card11, Ssbp2, Mon2, Gstz1, Ctsl, Col4a2, Fam110d, Tfeb, Zng1, Rtl5, Uhrf1, Ctxn1, Mink1, Ndel1, Lrrc14, Oplah, Crb3, Bmpr1b, Zfp768, Smdt1, Swi5, Rnaseh2a, Kat5, Tinagl1, Gse1,
Ccar2, Ppp1r14b, Taf9, Gdnf, Mgme1, Lifr, Igfbpl1, Pcmt1, Rmi2, Afp, Rpl5, Slc27a6, Map3k1, Hspa14, Akt1s1, Pald1, Fosl2, Efhd1, Spdye4b, Serpina3i, Ndufa5, Tmem45a, Msrb2, C1qtnf1, Ddx18,
Zic5, Lrrtm3, Zfp850, Slc13a4, Sorbs2, Ero1b, Dock4, Trim47, Ccdc186, Pxdn, Actn2, Trrap, Zfp1, Mamstr, Adgrb2, Dmgdh, Efcab7, Zfp467, Rragc, Dysf, Cnot6l, Septin9, Acaa2, Zc3h10, Rdm1,
Aadat, Tle4, Ntn3, Bzw1, Ralbp1, Caskin2, Zc3h15, Kbtbd7, Lrrc42, 2310022A10Rik, Uckl1, Rtcb, Chd1l, E2f7, Slc35f6, Arnt, Tab1, Ndufv2, Aldoa, Cyren, Sil1, Ap3s1, Gm10447, Cdc42se2, Calm2,
B4galt7, Fgf4, Vstm5, Hectd1, Ube2q1, Fzd2, Mras, Gpd2, Cdc14b, Sipa1l3, Usp2, Tspoap1, Hoxa5, Josd2, Sardh, Sfrp2, Gabarap, Bloc1s3, Gsta4, Phlda1, Dact1, Rufy1, Lmnb2, Dlx5, Eea1,
Sod2, Atp11a, Kdm6a, Ccng2, Pdcd10, Zfp341, Ranbp1, Snap91, Abhd18, Msh3, Atf6b, Trmt5, Tsga10ip, Dynll2, Nrdc, Pik3r2, Ppm1n, Mfap4, Manbal, Zfp950, Senp8, Ppat, Aamp, Rps4x, Mrpl53,
Lefty1, Fam174c, Dnpep, Fam219a, Prxl2a, Fbxo5, Ap1ar, Cdk12, Arhgap20, Sult2b1, Arl6, Nsd2, Tmem255b, Dennd4c, Sass6, Nfib, Sfrp4, Atxn1l, Tob1, Polr2a, Col2a1, Nfe2l3, Ak4, Actl6b, Dbnl,
Stk11, Tars2, Capn15, Gtf2h3, Txlnb, Cebpa, Dcaf11, Ltbr, Paf1, Tmem131l, Efs, Zfp974, Mtmr10, Crk, Hoxc13, Actr2, Nhp2, Rcn2, Mrps34, Fam161b, Kcns2, Plat, Eif4enif1, Mrpl2, Zfp874b,
Slc4a11, Cd44, Tnfrsf10b, Bbc3, Tmem214, Odr4, Marcksl1, Otulin, Acsf3, Pfdn4, Stom, Lhx3, Nipa2, Gm20604, Ubxn1, Plcd3, Eif1, Skic8, Tbce, Faf1, Pde12, Dzank1, Tmem51, Rab40c, Metap2,
Vcl, Pdia4, Hmbs, Mon1b, Apoo, Dsel, Dll1, 1810062G17Rik, Kdm8, Orc2, Kansl2, Ccdc66, Mgat5b, Tpk1, Bcas2, Fgf18, Ebf3, Usp12, Map3k20, Mat2b, Pias1, Ctbs, Cpeb3, Sec62, Tmem79,
Tgif1, Ube2i, Fam222b, Rnf8, Tpcn1, Kcnip3, Rnf170, Sars1, Cops7a, Gm6658, Trmt10c, Papss1, Ctdsp2, Srgap1, Sptlc2, Steap1, Glcci1, Slx1b, Zscan2, Snrpa1, Aurkaip1, Ankrd16, Polm, Dhrs3, Rusc1,
Larp4, Liat1, Gpr68, Lad1, Mllt1, Hmg20a, Efnb2, Asnsd1, Acox1, Ctps2, Agtrap, Slc35b1, Praf2, Hp1bp3, Lamb3, Cdkn1c, Pkn3, Rab5a, Pitx3, Cdkn2a, Mrps33, Fads2, Hes6, Pfkm, Nab2,
Tedc1, Mtln, Fscn1, Ppil3, Spa17, Dnah14, Cxxc4, Cyb5d2, Ap4s1, Gm10549, Acsl3, Mcc, Engase, Hcfc2, Hexim1, Wtap, Prpf40a, Nectin2, Krtcap2, Tut7, Abcb4, Ccdc92, Dbp, Utp11, Rab14,
Zyg11a, Plau, Mbnl2, Xpnpep1, Jade2, Rpl18, Gem, Ramacl, Zfc3h1, Fam8a1, Unc5b, G430095P16Rik, Fahd2a, Lamb1, Hip1, Arf1, Clp1, Mrps31, Kmt5b, Camkv, Ccnf, Kdm5a, Tango2, Rplp2, Gnl1,
Qrfpr, Dnajc2, Sstr2, Cbx6, Nelfb, Gpx4, Ccnd3, Nxpe3, Dhx29, Pam, Elmod1, Arih2, Naga, Lpar6, Slco5a1, Ppm1f, Uqcrq, Arhgef37, Supv3l1, Ppp1r9a, Cobll1, Mrpl38, Batf3, Pnpla8, Mdga2,
Nsmf, Parg, Kdm4d, Creld1, Btbd8, Myc, Mest, Dffb, Tmem203, Sp3, Mns1, Otud1, Mpg, Rab34, Ntng2, Pcdhgc4, Otud4, Lta4h, Hspa8, Med9, Atxn2l, Wasf1, Homer3, Maml3, Slitrk5,
Zfp697, Rflna, Zfp35, Smn1, Naa50, Xrcc5, Prpf39, Ubn2, Lhfpl6, Exoc5, Fam117b, Tmub2, Trappc5, Rnh1, Paxbp1, Gpx7, Kif1b, Mettl18, Fbxl7, Incenp, A930033H14Rik, Hagh, Dram1, Fmc1, Gng10,
Cdkn2c, Gsn, Atg16l1, Yju2b, Cdkal1, Dlk2, Med17, Nmral1, Clasp1, Cdk8, Rad17, Als2cl, Txnl4b, Bicd1, Ptprz1, Enoph1, Txndc17, Gapdh, Actr10, Gtf2h2, Nlrc3, Hirip3, Fez1, Suz12, Cep19,
B9d1, Accs, Tysnd1, Cltc, Hivep1, Zbtb25, Wls, Zfp553, Pomt1, Mrpl45, Adamts20, Meis2, Nup205, BC025920, Igf2bp3, Dtl, Cdx1, Dppa5a, 4833439L19Rik, Ecd, Arhgap35, Alg9, Tent5b, Cep85, Pus10,
Donson, Inka1, Hspa4l, Dnali1, Ddx47, Iqcg, Gm43720, Dmc1, Camk1, Thumpd3, Cds2, Lnpep, Sema5a, Gtf3c5, Hilpda, Lrrc23, Fam131b, Zfp672, Nhsl1, Srcin1, Atl2, Pigp, Ppp1r3c, Gm21974, Pknox1,
B4galt4, Wnt8a, Msi2, Atp5pd, Rai14, Spr, Dmtn, Mrto4, Nckipsd, Fnbp4, Lyrm1, Fhl2, Gba2, Rmc1, Zfp286, Pex1, Slc16a9, Mme, Pold1, Eaf1, Rab32, Eif4h, Acadm, Tsku, Ttll13,
Lmo7, Hexim2, St6gal1, Ubqln4, Samd4, Snd1, Nav3, Tead2, Ebf2, Pou6f1, Tada1, Galnt15, Cfap126, Cpox, Polg, Atp6v1g2, Stxbp5, Pcolce2, Ift74, Il7, Wdr7, Pigq, Nub1, Gid4, Rmnd1,
Mmp17, Rybp, Cit, Amot, Mettl13, Emx2, Actb, Ring1, Spart, Sox6, Steap2, Vangl1, Cand2, Rgl1, Ncdn, Srek1ip1, Cep104, Ints13, 4930558K02Rik, Tmem42, Mpv17l2, Sox21, Gpatch8, Dusp3, Mib2,
Tiparp, Ash1l, Igfbp7, Rab18, Fam227a, Nedd8, Hmgxb3, Crlf2, Id3, Kcnc2, Mctp1, Npepps, Snrnp48, Nfatc2, Sbf2, Cux2, Hoxd4, Folr1, Ninj1, Disp2, Usp37, Lrp6, Ccpg1, Tsg101, Snap23,
Klhdc1, Adgrb3, Ctdspl2, Lama5, Adgrl1, Spryd7, Pou2af3, Ube2j2, Ndufs1, Epn2, Vps18, Zranb3, Prkcb, Mapk1ip1l, Golga2, Exoc3l, Bccip, Zfp408, Nsun4, Irf1, Tmem210, Sfmbt2, Smap2, Marchf5, Plekhg2,
Gm26938, Mfsd6, Ankrd46, Fggy, Abca1, Morn1, Kank2, Des, Cep44, Elmod3, Lrp2, Prxl2b, Mettl9, Fam53c, Zfyve27, Neil1, Rapgef3, Scgn, Pigv, Terf1, Mrgbp, P2rx7, Rcor2, Thada, Cys1,
Dclk1, Cmss1, Ddx10, Nr5a2, Yars2, Erh, Clcf1, Ifih1, Timp4, Asap1, Tgfbi, Coq9, Prcc, Phactr1, Nell1, Zfp142, L3mbtl2, Cpt1a, Prc1, Agk, Tnfaip8, Chchd4, Slc7a2, Strap, Ccn4,
Fpgs, Plaat3, Mboat2, Itpka, Gmpr2, Ccni, Isyna1, Inafm2, Nubp2, Pnn, Lyrm2, Sfn, Pnpt1, Mthfr, Acy1, Slc35a3, Pgrmc2, Ncbp3, Zfp217, Mgat1, Chrd, Zfp92, Slbp, Stat6, Tmem98,
Carhsp1, Timm22, Kras, Hycc1, Cdyl, Arhgef4, Fstl1, Tm9sf1, Ccnc, Cfap300, Prkd3, Ccbe1, Ap3m1, Qng1, Dcun1d2, Plekhh3, Impdh2, Vash2, Snx9, Ptgs2, Ptges3, Arl8b, Socs1, Lrrc59, Pradc1,
Cdk2ap2, Mrpl33, Coro1c, Zdhhc2, Pycr2, Nudt18, Fhl3, Klhl34, Ccdc13, Tbl1x, Gm5447, Ifit2, Ksr2, Cmc4, Fkbp4, Rnf182, Pcdhgb6, Nherf2, Tbcc, Hsd17b12, Cd82, Ropn1l, Plch1, Iqsec1, Stx8,
Eme2, Abcc5, Adsl, Crlf1, Klf3, Kank3, Slc7a7, Icam1, Hsd17b4, Psma1, Csnk1d, Polr1g, Rbm5, Rasa1, Proser3, Usp10, Fau, Rrp7a, Ppp1cc, Ewsr1, Pex5, Snx32, Jun, Igkv1-35, Trmt61a,
Cgref1, Prdm11, Zfp382, Atp5f1a, Mob1a, Itgb5, Bend3, Fam120c, Pagr1b, Gramd1b, S100a6, Rbm47, Nedd1, Fbxo6, Acvrl1, Itsn1, Anapc13, St13, Golim4, Tnfrsf11b, Aurkb, Lrp4, Atp6v0c, Tgif2, Xrn1,
Vdac1, Rab5if, Cd2bp2, Zdhhc9, Tpd52, Foxn3, Asf1a, Pikfyve, N4bp2l1, Ift25, Phtf2, Trp53rka, Snrpb, Palm3, Shisa2, Rmnd5b, Lig4, Slc26a6, Hnrnpdl, Tfrc, Neurog3, Tmem161a, Invs, Clock, Lhx1,
Ints9, Ube2k, Akirin2, Dzip1, Ppp1r18, Stam2, Ywhab, Lef1, Anp32e, Rgs3, Maf, Psmd1, Reep5, Crct1, Cinp, Mcoln2, Egr1, Fgf10, Cadps2, Sbk2, Ppfia3, Zcchc8, Kcnk12, Ndufaf3, Ptprg,
Ppp2r5a, Coa8, Aurka, Abca3, Yipf2, Akap11, Tmem116, Vps35l, Fhdc1, Mettl6, Ift20, Clstn2, Bet1l, Mt1, Rhot2
